# congenital heart defects, dysmorphic facial features, and intellectual developmental disorder

Organism: Saccharomyces cerevisiae S288C
Source: Alliance of Genome Resources disease annotations
Evidence codes: IEA electronic annotation

A syndrome characterized by congenital heart defects, dysmorphic facial features, and impaired intellectual developmental that has material basis in heterozygous mutation in the CDK13 gene on chromosome 7p14.1.

Associated genes (1):
- CTK1 (cyclin-dependent serine/threonine protein kinase CTK1): implicated via orthology, IEA based on CDK13 (Hsa), Cdk13 (Mmu)

Identifier: DOID:0112247
Synonyms: CDK13-Related CHDFIDD; CDK13-RELATED CONDITION; CDK13-Related Disorder; CHDFIDD
Parent terms: is a autosomal dominant disease; is a intellectual disability; is a congenital heart disease; is a syndrome; is a Facies; is a Developmental Disabilities; is a Craniofacial Abnormalities
